Gene set: PMC7772531-mmc1.xlsx-DOWN ACBRI371 CPT-Morphine Addiction
Species: Homo sapiens
Database: Enrichr library Rummagene signatures
Study: PMC7772531
Set type: gene sets mined from supplementary tables of open-access papers
Resource: https://rummagene.com/

Labelled down (18):
- ADCY1 (adenylate cyclase 1)
- CACNA1B (calcium voltage-gated channel subunit alpha1 B)
- GABRA1 (gamma-aminobutyric acid type A receptor subunit alpha1)
- GABRA2 (gamma-aminobutyric acid type A receptor subunit alpha2)
- GABRA4 (gamma-aminobutyric acid type A receptor subunit alpha4)
- GABRB1 (gamma-aminobutyric acid type A receptor subunit beta1)
- GABRB2 (gamma-aminobutyric acid type A receptor subunit beta2)
- GABRB3 (gamma-aminobutyric acid type A receptor subunit beta3)
- GABRD (gamma-aminobutyric acid type A receptor subunit delta)
- GABRE (gamma-aminobutyric acid type A receptor subunit epsilon)
- GABRG1 (gamma-aminobutyric acid type A receptor subunit gamma1)
- GABRG2 (gamma-aminobutyric acid type A receptor subunit gamma2)
- KCNJ3 (potassium inwardly rectifying channel subfamily J member 3)
- KCNJ6 (potassium inwardly rectifying channel subfamily J member 6)
- PDE1A (phosphodiesterase 1A)
- PDE3B (phosphodiesterase 3B)
- PDE4B (phosphodiesterase 4B)
- PRKCB (protein kinase C beta)
